Signature: Bladder_Aaboe05_20genes_TumorvNorm
Species: Homo sapiens
Database: GeneSigDB
Description: Table 1 Differentially expressed genes in Ta tumours compared to normal bladder a Protein localisation measured by IHC shown in bold. b Fold change (median Ta/median N). c Adjusted for multiplicity P<0.05.
Tissue: Bladder
Study organism: Human
Platform: affy_U133A
Source paper: PMID 16265353, Table11

Genes (17):
- PTPRF (protein tyrosine phosphatase receptor type F)
- ACY1 (aminoacylase 1)
- SSH3 (slingshot protein phosphatase 3)
- FAT1 (FAT atypical cadherin 1)
- FABP6 (fatty acid binding protein 6)
- KRT8 (keratin 8)
- PPP1R14B (protein phosphatase 1 regulatory inhibitor subunit 14B)
- JUP (junction plakoglobin)
- LMNA (lamin A/C)
- AGRN (agrin)
- TRAK1 (trafficking kinesin protein 1)
- IMPDH2 (inosine monophosphate dehydrogenase 2)
- GRSF1 (G-rich RNA sequence binding factor 1)
- KRT7 (keratin 7)
- P4HTM (prolyl 4-hydroxylase, transmembrane)
- HMGA1 (high mobility group AT-hook 1)
- SDC1 (syndecan 1)
